calcium channel regulator activity
Mus musculus, Gene Ontology annotations

Modulates the activity of a calcium channel.

Identifier: GO:0005246
Parent terms: is a ion channel regulator activity
Child terms with annotated genes: calcium channel inhibitor activity (15)
Aspect: molecular function
Evidence codes: IBA biological aspect of ancestor; IDA direct assay; IEA electronic annotation; IGI genetic interaction; IMP mutant phenotype; ISO sequence orthology; ISS sequence or structural similarity

Genes annotated directly (23):
- Cabp2 (calcium binding protein 2): enables, IMP PMID:28183797; IBA
- Cacnb3 (calcium channel, voltage-dependent, beta 3 subunit): enables, ISS; ISO
- Cacng1 (calcium channel, voltage-dependent, gamma subunit 1): enables, ISS; IBA; ISO
- Cacng4 (calcium channel, voltage-dependent, gamma subunit 4): enables, ISS; IEA; ISO
- Cacng6 (calcium channel, voltage-dependent, gamma subunit 6): enables, ISS; IBA; IEA; ISO
- Cacng7 (calcium channel, voltage-dependent, gamma subunit 7): enables, ISS; IEA; ISO
- Cacng8 (calcium channel, voltage-dependent, gamma subunit 8): enables, IDA PMID:21127204; IDA (part of regulation of AMPA receptor activity; occurs in postsynaptic density membrane; has input Gria1) PMID:29490264
- Crisp4 (cysteine-rich secretory protein 4): enables, IMP (occurs in sperm) PMID:21482758
- Grm2 (glutamate receptor, metabotropic 2): enables, IDA PMID:11584003; IDA PMID:7965099
- Grm3 (glutamate receptor, metabotropic 3): enables, IDA PMID:7965099
- Grm7 (glutamate receptor, metabotropic 7): enables, IDA PMID:11584003
- Hpcal4 (hippocalcin-like 4): enables, ISO; IEA
- Nrxn1 (neurexin I): enables, IGI with Nrxn2 PMID:12827191; IGI with Nrxn3 PMID:12827191; IEA
- Nrxn2 (neurexin II): enables, IGI with Nrxn3 PMID:12827191; IGI with Nrxn1 PMID:12827191; IEA
- Nrxn3 (neurexin III): enables, IGI with Nrxn2 PMID:12827191; IGI with Nrxn1 PMID:12827191; IEA
- Pde4b (phosphodiesterase 4B, cAMP specific): enables, IMP (part of regulation of calcium ion transmembrane transport via high voltage-gated calcium channel; has input Cacna1c) PMID:21670503
- Pde4d (phosphodiesterase 4D, cAMP specific): enables, IMP (has input Ryr2; occurs in heart; part of regulation of cell communication by electrical coupling involved in cardiac conduction) PMID:16213210; IMP (part of regulation of calcium ion transmembrane transport via high voltage-gated calcium channel; has input Cacna1c) PMID:21670503
- Prkcb (protein kinase C, beta): enables, IDA PMID:11880265
- Prkg1 (protein kinase, cGMP-dependent, type I): enables, ISS; IEA; ISO
- Stim1 (stromal interaction molecule 1): enables, IEA; ISS; IBA; ISO
- Stim2 (stromal interaction molecule 2): enables, IEA; ISS; IBA; ISO
- Stimate (STIM activating enhancer): enables, ISS; IBA; IEA; ISO
- Tspan13 (tetraspanin 13): enables, IDA (has input Cacna1b) PMID:23648579

Genes annotated directly: enables, ISO (7):
- Cacnb1 (calcium channel, voltage-dependent, beta 1 subunit)
- Cacnb2 (calcium channel, voltage-dependent, beta 2 subunit)
- Fkbp1a (FK506 binding protein 1a)
- Gnb2 (guanine nucleotide binding protein (G protein), beta 2)
- Micu1 (mitochondrial calcium uptake 1)
- Micu2 (mitochondrial calcium uptake 2)
- Micu3 (mitochondrial calcium uptake family, member 3)

Genes annotated directly: enables, IEA; ISO (10):
- Rasa3 (RAS p21 protein activator 3)
- Calm1 (calmodulin 1)
- Calm3 (calmodulin 3)
- Ywhae (tyrosine 3-monooxygenase/tryptophan 5-monooxygenase activation protein, epsilon polypeptide)
- Cav3 (caveolin 3)
- Cacnb4 (calcium channel, voltage-dependent, beta 4 subunit)
- Fkbp1b (FK506 binding protein 1b)
- Atp2a3 (ATPase, Ca++ transporting, ubiquitous)
- Atp2a2 (ATPase, Ca++ transporting, cardiac muscle, slow twitch 2)
- Calm2 (calmodulin 2)

Genes annotated directly: enables, IBA (10):
- Cabp1 (calcium binding protein 1)
- Cabp4 (calcium binding protein 4)
- Cabp5 (calcium binding protein 5)
- Gem (GTP binding protein overexpressed in skeletal muscle)
- Rem1 (rad and gem related GTP binding protein 1)
- Rem2 (rad and gem related GTP binding protein 2)
- Rrad (Ras-related associated with diabetes)
- Stac (src homology three (SH3) and cysteine rich domain)
- Stac2 (SH3 and cysteine rich domain 2)
- Stac3 (SH3 and cysteine rich domain 3)

Further genes annotated to more specific terms (8):
- Gstm7 (glutathione S-transferase, mu 7)
- Itpr1 (inositol 1,4,5-trisphosphate receptor 1)
- Mcub (mitochondrial calcium uniporter dominant negative beta subunit)
- Pacsin3 (protein kinase C and casein kinase substrate in neurons 3)
- Phpt1 (phosphohistidine phosphatase 1)
- Slc30a1 (solute carrier family 30 (zinc transporter), member 1)
- Stx1a (syntaxin 1A (brain))
- Tnni3 (troponin I, cardiac 3)
